Human calicivirus Hu/NLV/GII/MD145-12/1987/US capsid protein
Homo sapiens, Enrichr library Virus-Host PPI P-HIPSTer 2020

Set type: human proteins that interact, or are predicted to interact, with a virus or viral protein
Resource: http://phipster.org/

Genes (54):
- TRIM21 (tripartite motif containing 21)
- LGALS1 (galectin 1)
- ITGA4 (integrin subunit alpha 4)
- TERF2 (telomeric repeat binding factor 2)
- HLA-A (major histocompatibility complex, class I, A)
- RELA (RELA proto-oncogene, NF-kB subunit)
- CDK2 (cyclin dependent kinase 2)
- ENO1 (enolase 1)
- YWHAB (tyrosine 3-monooxygenase/tryptophan 5-monooxygenase activation protein beta)
- SUMO1 (small ubiquitin like modifier 1)
- SQSTM1 (sequestosome 1)
- ERBB2 (erb-b2 receptor tyrosine kinase 2)
- BAG3 (BAG cochaperone 3)
- ERBB3 (erb-b2 receptor tyrosine kinase 3)
- YWHAG (tyrosine 3-monooxygenase/tryptophan 5-monooxygenase activation protein gamma)
- HLA-DMA (major histocompatibility complex, class II, DM alpha)
- YWHAH (tyrosine 3-monooxygenase/tryptophan 5-monooxygenase activation protein eta)
- THBS1 (thrombospondin 1)
- CSNK2A1 (casein kinase 2 alpha 1)
- UBC (ubiquitin C)
- STAT3 (signal transducer and activator of transcription 3)
- EZR (ezrin)
- TERF1 (telomeric repeat binding factor 1)
- ATM (ATM serine/threonine kinase)
- AP2A1 (adaptor related protein complex 2 subunit alpha 1)
- VCAM1 (vascular cell adhesion molecule 1)
- GRK2 (G protein-coupled receptor kinase 2)
- PSMB6 (proteasome 20S subunit beta 6)
- IGSF8 (immunoglobulin superfamily member 8)
- CUTA (cutA divalent cation tolerance homolog)
- FN1 (fibronectin 1)
- SRC (SRC proto-oncogene, non-receptor tyrosine kinase)
- B2M (beta-2-microglobulin)
- NPM1 (nucleophosmin 1)
- BRCA1 (BRCA1 DNA repair associated)
- YWHAE (tyrosine 3-monooxygenase/tryptophan 5-monooxygenase activation protein epsilon)
- SUMO2 (small ubiquitin like modifier 2)
- LILRB1 (leukocyte immunoglobulin like receptor B1)
- YWHAZ (tyrosine 3-monooxygenase/tryptophan 5-monooxygenase activation protein zeta)
- STAT1 (signal transducer and activator of transcription 1)
- CD8A (CD8 subunit alpha)
- MSN (moesin)
- CTNNB1 (catenin beta 1)
- APP (amyloid beta precursor protein)
- PSMB9 (proteasome 20S subunit beta 9)
- FLNA (filamin A)
- GRB2 (growth factor receptor bound protein 2)
- TARS1 (threonyl-tRNA synthetase 1)
- YWHAQ (tyrosine 3-monooxygenase/tryptophan 5-monooxygenase activation protein theta)
- SFN (stratifin)
- EGFR (epidermal growth factor receptor)
- UBD (ubiquitin like modifier D)
- NFKB1 (nuclear factor kappa B subunit 1)
- PIK3R1 (phosphoinositide-3-kinase regulatory subunit 1)
